UBE2C (Homo sapiens): relations recorded in curated interaction databases

UBE2C interacts with AHCYL1 (BioGRID) [PMID 22939629]; ANAPC11 (BioGRID/HPRD) [PMID 11739784, 11804586, 16413484, 16455800, 17227951, 17360335 and 56 more]; ANAPC2 (BioGRID/HPRD) [PMID 11739784, 17443186, 18722180, 25825779, 32905768]; ATP6V1B2 (BioGRID) [PMID 22939629]; ATP6V1F (BioGRID) [PMID 22939629]; AURKA (BioGRID) [PMID 29973362]; BAG3 (BioGRID) [PMID 23824909]; BRD4 (BioGRID) [PMID 32416067]; BUB1B (BioGRID) [PMID 17443186]; CDC20 (BioGRID) [PMID 17443186, 19820702, 29735662, 32152539, 34382737]; CDH1 (BioGRID) [PMID 34942119]; CKAP2 (BioGRID) [PMID 17339342]; COPS5 (BioGRID) [PMID 31950832]; CXCR1 (IntAct/BioGRID) [PMID 21988832]; DTX1 (IntAct/BioGRID) [PMID 19690564]; DUX4 (IntAct/BioGRID) [PMID 26816005]; E2F4 (BIND) [PMID 11799066]; EBNA1BP2 (IntAct) [PMID 19549727]; EGFR (BioGRID) [PMID 35837197]; ELAVL1 (BioGRID) [PMID 19322201, 33223052]; ENO2 (IntAct/BioGRID/HPRD) [PMID 16169070]; FZR1 (BioGRID) [PMID 18485873, 19822757, 21700221, 32905768]; GFER (BioGRID) [PMID 35831314]; GNB2 (IntAct) [PMID 32814053]; HECTD3 (BioGRID) [PMID 33607208].
UBE2C interacts with HERC5 (BioGRID) [PMID 35671810]; ITCH (BioGRID) [PMID 30017913]; KLHL2 (IntAct/BioGRID) [PMID 25416956]; MAD2L1 (BioGRID) [PMID 17443186]; MAPK7 (IntAct/BioGRID) [PMID 25416956, 32296183]; NAXD (BioGRID) [PMID 26344197]; PCGF3 (IntAct/BioGRID) [PMID 19549727]; PCLAF (BioGRID) [PMID 33008389]; PCMT1 (BioGRID) [PMID 22939629]; POLM (BioGRID) [PMID 17588522]; PPM1G (BioGRID) [PMID 22939629]; PRKN (BioGRID) [PMID 24647965, 35987950]; PSMA5 (BioGRID) [PMID 22939629]; PSMB5 (BioGRID) [PMID 20007692]; PSMC2 (BioGRID) [PMID 20007692]; PSMC6 (BioGRID) [PMID 22939629]; PSMD4 (BioGRID) [PMID 20007692]; PVR (IntAct/BioGRID) [PMID 28514442, 33961781]; RAD18 (HPRD) [PMID 17720710]; RAG1 (BioGRID) [PMID 12629039]; RANBP9 (IntAct) [PMID 19549727]; RELA (BioGRID) [PMID 14690596]; RNF133 (BioGRID) [PMID 35831855]; RNF167 (BioGRID) [PMID 33650289]; RNF216 (BioGRID) [PMID 15107846].
UBE2C interacts with RNF31 (BioGRID) [PMID 30017913]; RNF6 (BioGRID) [PMID 35456636]; RNF7 (BioGRID) [PMID 27591266, 27910872, 32905768, 35869491]; RPS27A (DIP) [PMID 18264111]; RYR2 (BioGRID) [PMID 35750275]; SAR1B (BioGRID) [PMID 35271311]; SEC24A (BioGRID) [PMID 22939629]; STUB1 (BioGRID) [PMID 36027913]; TAGLN2 (BioGRID) [PMID 26344197]; TNNC1 (IntAct/BioGRID) [PMID 21988832]; TRIM2 (BioGRID) [PMID 36481767]; TRIM21 (BioGRID) [PMID 16472766]; TRIM28 (BioGRID) [PMID 20864041]; TRIM29 (BioGRID) [PMID 27695001]; TRIP6 (BioGRID) [PMID 22939629]; TTC9C (BioGRID) [PMID 22939629]; TTLL12 (BioGRID) [PMID 22939629]; TYMS (BioGRID) [PMID 22939629]; UBA1 (IntAct/BioGRID) [PMID 11807090, 17597759, 19250909, 25260751, 30097011, 36563856]; UBA52 (DIP) [PMID 18264111]; UBASH3B (BioGRID) [PMID 17588522]; UBB (DIP) [PMID 18264111]; UBC (IntAct/DIP/BioGRID) [PMID 16196087, 18264111, 27182664, 34642328]; UBE2B (BioGRID/HPRD) [PMID 17720710, 22939629]; UBE2D3 (BioGRID) [PMID 26344197].
UBE2C interacts with UBE2E1 (HPRD) [PMID 17720710]; UBE2N (IntAct) [PMID 25260751]; UBE2S (BioGRID) [PMID 27910872]; UBE2V1 (IntAct/BioGRID) [PMID 22939629, 25260751]; UBE3C (HPRD) [PMID 17720710]; UBE3D (BioGRID) [PMID 15749827]; UBE4B (BioGRID) [PMID 22939629]; UBQLN1 (BioGRID) [PMID 22939629]; UBQLN4 (BioGRID) [PMID 22939629]; UBXN1 (BioGRID) [PMID 22939629]; UBXN7 (BioGRID) [PMID 22939629]; UNK (BioGRID) [PMID 22939629]; USP34 (BioGRID) [PMID 22939629]; USP9X (BioGRID) [PMID 22939629]; YAP1 (BioGRID) [PMID 22939629]; ZFYVE19 (BioGRID) [PMID 22939629]; ZNRD2 (BioGRID) [PMID 22939629]; ZRANB2 (BioGRID) [PMID 22939629].